Organism: Xenopus tropicalis
Source: Gene Ontology annotations
Aspect: cellular component
Evidence codes: IBA biological aspect of ancestor; IEA electronic annotation

Genes annotated directly (4):
- cdc14a (cell division cycle 14A): located in, IEA
- dcdc2 (doublecortin domain containing 2): located in, IEA | is active in, IBA
- rsph9 (radial spoke head 9 homolog): located in, IEA
- strc (stereocilin): is active in, IBA

Further genes annotated to more specific terms (1):
mkks

GO term: kinocilium
A nonmotile primary cilium that is found at the apical surface of auditory receptor cells. The kinocilium is surrounded by actin-based stereocilia.
Identifier: GO:0060091
Parent terms: is a neuron projection; is a 9+2 non-motile cilium; part of stereocilium bundle; part of organelle
Child terms with annotated genes: kinociliary basal body (1)
